HEY1 (hes related family bHLH transcription factor with YRPW motif 1)
Homo sapiens, ChEA3 tissue library, adipose

Content: genes co-expressed with the factor in samples of this tissue

Co-expressed genes (300):
S1PR1, EMCN, AIF1L, CYYR1, MYCT1, CLEC14A, JAM2, CD300LG, CD34, ESAM, TM4SF18, CDH5, RAMP2, GIMAP8, GIMAP6, LDB2, ADGRL4, ANKRD29, TSPAN18, GPRC5B, MMRN2, MEOX2, ENTREP1, MT-ND2, MEOX1,
NDRG2, LMO2, CAPN11, C1orf115, TEK, SLC60A1, RBP7, PARM1, DIPK2B, ECSCR, TMEM150C, CRHBP, CMTM8, GPIHBP1, ARHGEF15, CLIC2, RAMP3, GIMAP1, HSD17B13, CCM2L, GJA4, ARAP3, GUCY1B1, PDGFB, KL,
ERG, TMEM50B, TSPAN12, FLI1, BTNL9, SCN4B, RHOJ, A2M, GPR160, GIPC3, CA4, HLA-E, MT-CO1, MTUS1, EFNB2, TIE1, MT-ND4, SH3BGRL2, TNFSF10, APOL3, ST6GALNAC1, RASL12, ITM2A, COX4I2, POPDC2,
APLNR, MFNG, AQP1, HSPA12B, EFNA1, ADGRF5, GNG11, VIP, RGS5, CCDC85A, ALS2CL, ICAM2, CBX7, PRKCH, SH2D3C, ROBO4, GNAI1, SOX7, PKP4, SHE, SNN, CALM1, LPAR6, SEPTIN4, ALDH2,
FLT1, ADCY4, GIMAP5, SPARCL1, RP4-635E18.9, MBD2, TAL1, PLVAP, DACH1, ABLIM3, BCL6B, HMGB1, DPY19L2, FOXO4, EIF4E3, ETS1, PCDH12, MYLIP, NOTCH4, RAPGEF3, C20orf202, OLFM1, EPAS1, MT-ND1, RGL2,
OR51E1, FAM13C, PDE9A, SOCS2, ASPRV1, LRRC70, NEK3, TRIB2, PODXL, ADPRH, POU6F1, RBM17, CCDC178, CPNE2, MT-ATP6, NOSTRIN, TDRD10, GIMAP7, ECRG4, TDRP, TMIE, PECAM1, TCIM, HNRNPH3, GNAL,
PCDHB4, ARHGAP42, MAOB, MFSD6, FGD5, TSPAN7, PIK3R3, ANO1, MT-CO3, RP11-693N9.2, VIPR1, TMEM273, CD93, ZNF204P, FBXW4, N4BP2L1, CTD-2224J9.8, EPHX2, CCL14, CTNNBIP1, AQP7, IL3RA, SRSF5, PTPRN2, PDE2A,
STAT5B, PPP1R13B, IGIP, ITPKB, TSPAN15, PGM5, GNG7, SLC29A1, ITPRIPL1, SUN1, HOXB3, DYNLL2, CD40, MT-CYB, TNN, CRYGS, AMY2B, AF186192.5, IL33, CCDC68, PYGL, MEF2A, NEURL1B, GPC3, SEC14L1,
RBM6, BHLHE41, ADGRG1, UPF3A, CAV1, PALMD, HVCN1, CDKN1B, SPNS2, CLEC1A, CAT, AFDN, GIPC2, MCAM, TMEM163, LRRC8C, FAM124B, ARGLU1, BCL2L2, ZNF706, RASIP1, USHBP1, PKN3, ENPP4, MT-ND6,
ARHGEF7, RAC1, CIDEB, TMEM37, SV2B, CBLN1, DSG2, RGCC, AVPR2, ANXA3, GIMAP4, KDR, PTPN18, C6orf141, LRATD2, NSMCE4A, IFNGR1, TEF, PLAAT3, EFCAB14, EZH1, NRN1, ENPEP, HNRNPUL2, TXNIP,
POU2AF3, FAM107A, HRC, CRY2, NMNAT3, PRPF3, SYPL1, SLC10A6, GOLGA8J, LNX1, RBPMS, HEPN1, HLA-F, NES, CHKB, ZBTB14, KLF11, LSM14A, FRMD3, RTN3, KLF8, DDHD2, MYZAP, DCST2, CXCL12,
CD36, MLLT6, LHFPL6, REEP5, UBTFL6, DUSP22, NIPSNAP3B, TRARG1, MGLL, AFAP1L2, ANKRD10, LYRM9, PMEPA1, RNF38, ARRDC2, COLQ, RAI2, ADCY6, PHF10, LHX6, KAT2B, ITGB1BP1, TCF15, PDCL3P4, TMCC3
